Organism: Rattus norvegicus
Source: miRDB v6.0
Method: targets predicted by MirTarget, scored from 50 to 100; a score above 80 is most likely real

Predicted targets, score 80 to 90 (74):
- Actr1a (actin related protein 1A)
- Aftph (aftiphilin)
- Agt (angiotensinogen)
- Arhgap12 (Rho GTPase activating protein 12)
- B3galt2 (Beta-1,3-galactosyltransferase 2)
- B9d1 (B9 domain containing 1)
- Bcorl1 (BCL6 co-repressor-like 1)
- Bicc1 (BicC family RNA binding protein 1)
- Bnip3l (BCL2 interacting protein 3 like)
- Cap1 (cyclase associated actin cytoskeleton regulatory protein 1)
- Capn15 (calpain 15)
- Cbll1 (Cbl proto-oncogene like 1)
- Celf4 (CUGBP, Elav-like family member 4)
- Ckap4 (cytoskeleton-associated protein 4)
- Cmpk1 (cytidine/uridine monophosphate kinase 1)
- Csnk1g3 (casein kinase 1, gamma 3)
- Ctbp2 (C-terminal binding protein 2)
- Dhx32 (DEAH-box helicase 32 (putative))
- Dlx3 (distal-less homeobox 3)
- Eef1a1 (eukaryotic translation elongation factor 1 alpha 1)
- Efna4 (ephrin A4)
- Eif4a1 (eukaryotic translation initiation factor 4A1)
- Emp2 (epithelial membrane protein 2)
- Fgf1 (fibroblast growth factor 1)
- Foxc2 (forkhead box C2)
- Foxp4 (forkhead box P4)
- Galnt14 (polypeptide N-acetylgalactosaminyltransferase 14)
- Glra2 (glycine receptor, alpha 2)
- Hs2st1 (heparan sulfate 2-O-sulfotransferase 1)
- Ifi44 (interferon-induced protein 44)
- Ifit2 (interferon-induced protein with tetratricopeptide repeats 2)
- Kcna6 (potassium voltage-gated channel subfamily A member 6)
- Kcnd3 (potassium voltage-gated channel subfamily D member 3)
- Lhx5 (LIM homeobox 5)
- Map3k3 (mitogen activated protein kinase kinase kinase 3)
- Map4 (microtubule-associated protein 4)
- Mmgt1 (membrane magnesium transporter 1)
- Mtmr4 (myotubularin related protein 4)
- Myh9 (myosin, heavy chain 9)
- Myrf (myelin regulatory factor)
- Ncald (neurocalcin delta)
- Ncam2 (neural cell adhesion molecule 2)
- Nell2 (neural EGFL like 2)
- Nup153 (nucleoporin 153)
- Pgm2 (phosphoglucomutase 2)
- Pik3c2a (phosphatidylinositol-4-phosphate 3-kinase, catalytic subunit type 2 alpha)
- Pitpnm2 (phosphatidylinositol transfer protein, membrane-associated 2)
- Ppp2ca (protein phosphatase 2 catalytic subunit alpha)
- Praf2 (PRA1 domain family, member 2)
- Prrt2 (proline-rich transmembrane protein 2)
- Rab7b (Rab7b, member RAS oncogene family)
- Raph1 (Ras association (RalGDS/AF-6) and pleckstrin homology domains 1)
- Rb1cc1 (RB1-inducible coiled-coil 1)
- Sacm1l (SAC1 like phosphatidylinositide phosphatase)
- Safb2 (scaffold attachment factor B2)
- Sec61a1 (SEC61 translocon subunit alpha 1)
- Sgk1 (serum/glucocorticoid regulated kinase 1)
- Sh3tc1 (SH3 domain and tetratricopeptide repeats 1)
- Slc30a7 (solute carrier family 30 member 7)
- Sqor (sulfide quinone oxidoreductase)
- Srxn1 (sulfiredoxin 1)
- Stxbp6 (syntaxin binding protein 6)
- Syt2 (synaptotagmin 2)
- Tent4b (terminal nucleotidyltransferase 4B)
- Tent5a (terminal nucleotidyltransferase 5A)
- Tfg (trafficking from ER to golgi regulator)
- Timeless (timeless circadian regulator)
- Tjp2 (tight junction protein 2)
- Tmem128 (transmembrane protein 128)
- Ttll9 (tubulin tyrosine ligase like 9)
- Ttpal (alpha tocopherol transfer protein like)
- Ube2q1 (ubiquitin conjugating enzyme E2 Q1)
- Usp32 (ubiquitin specific peptidase 32)
- Zhx3 (zinc fingers and homeoboxes 3)

Predicted targets, score 90 to 100 (39):
Ptbp1, Tagln2, Sgms2, Timm17a, Msn, Dync1li2, Slc6a1, Fam117b, Lancl2, Pfn2, Gabarapl1, Uba2, Virma, Slc50a1, Adcyap1, P2rx4, Hsd17b11, Smarcd1, Nup160, Enc1, Maml1, Ankrd12, Zbtb35, Elfn1, Ptpro,
Grid2, Tfap2d, Plpp2, Ankrd44, Ptprz1, Actn4, Lhfpl6, Cacna1b, Ppp2cb, Sec61b, Clta, Lasp1, Vps54, Gpm6a

microRNA: rno-miR-133a-3p
